Drugs and their targets in the Therapeutic Target Database (DSigDB)
Organism: Homo sapiens

Fenofibric acid: inhibitor of FABP1
linoleic acid: inhibitor of FABP4
CHEMBL362888: inhibitor of FABP4
CHEMBL515599: inhibitor of FABP4
CHEMBL365508: inhibitor of FABP4
CHEMBL361251: inhibitor of FABP4
3-Carbazol-9-yl-propionic acid: inhibitor of FABP4
CHEMBL184195: inhibitor of FABP4
CHEMBL184005: inhibitor of FABP4
oleic acid: inhibitor of FABP4, FABP1
BMS-480404: inhibitor of FABP5, FABP4
CHEMBL212860: inhibitor of FABP5, FABP4
CARBAZOLE BUTANOIC ACID: inhibitor of FABP5, FABP4
palmitic acid: inhibitor of FABP5, FABP4
CHEMBL364141: inhibitor of FABP5, FABP4
CHEMBL184795: inhibitor of FABP5, FABP4
GOSOGLIPTIN: inhibitor of FAP, DPP4
CHEMBL413773: inhibitor of FASN
CHEMBL377646: inhibitor of FASN
Gallocatechin gallate: inhibitor of FASN
(-)-Epicatechin gallate: inhibitor of FASN
cerulenin: inhibitor of FASN; drug s of FASN
PA-824: inhibitor of FASN
2-Hexadecynoic acid: inhibitor of FASN
CHEMBL552961: inhibitor of FBP1
UNII-GG81XF45C2: inhibitor of FBP1; drug s of FBP1
CHEMBL497689: inhibitor of FBP1
2,5-Anhydroglucitol-1,6-Biphosphate: inhibitor of FBP1
5'-adenylic acid: inhibitor of FBP1
4-{[4-(4-nitrophenyl)-1,3-thiazol-2-yl]amino}phenol: inhibitor of FBP1
CHEMBL551839: inhibitor of FBP1
Fructose 6-Phosphate: inhibitor of FBP1
CHEMBL459135: inhibitor of FBP1
CHEMBL207096: inhibitor of FBP1
Benzylpenicilloyl G: drug s of FCER1A, FCER1G
Thiolactomycin: inhibitor of MAPK12; drug s of MAPK12, FCGR2A; antagonist of FCGR2A
CHEMBL443697: inhibitor of FCGRT
zaragozic acid C: inhibitor of FDFT1
N-hydroxyglycine derivative: inhibitor of FDFT1
SQ-34919: inhibitor of FDFT1
